# positive regulation of B cell activation

Organism: Macaca mulatta
Source: Gene Ontology annotations
Aspect: biological process
Evidence codes: IEA electronic annotation

Any process that activates or increases the frequency, rate or extent of B cell activation.

Genes annotated directly: involved in, IEA (6):
CD81 IL6 NOD2 SH3KBP1 TLR9 TNIP2

Further genes annotated to more specific terms (40):
- ATP11C (ATPase phospholipid transporting 11C)
- BCL2 (BCL2 apoptosis regulator)
- CD320 (CD320 molecule)
- CD38 (CD38 molecule)
- CD74 (CD74 molecule)
- COMMD3 (COMM domain containing 3)
- DDRGK1 (DDRGK domain containing 1)
- EPHB2 (EPH receptor B2)
- FCRL3 (Fc receptor like 3)
- GPR183 (G protein-coupled receptor 183)
- HMCES (5-hydroxymethylcytosine binding, ES cell specific)
- INPP5D (inositol polyphosphate-5-phosphatase D)
- IRS2 (insulin receptor substrate 2)
- KMT5C (lysine methyltransferase 5C)
- LOC114678803
- MAD2L2 (mitotic arrest deficient 2 like 2)
- MLH1 (mutL homolog 1)
- MMP14 (matrix metallopeptidase 14)
- MSH2 (mutS homolog 2)
- NCKAP1L (NCK associated protein 1 like)
- NFATC2 (nuclear factor of activated T cells 2)
- PAXIP1 (PAX interacting protein 1)
- PCID2 (PCI domain containing 2)
- PMS2 (PMS1 homolog 2, mismatch repair system component)
- PTPRC (protein tyrosine phosphatase receptor type C)
- RIF1 (replication timing regulatory factor 1)
- SASH3 (SAM and SH3 domain containing 3)
- SHLD1 (shieldin complex subunit 1)
- SPI1 (Spi-1 proto-oncogene)
- SYK (spleen associated tyrosine kinase)
- TAPBPL (TAP binding protein like)
- TFRC (transferrin receptor)
- TGFB1 (transforming growth factor beta 1)
- TNFRSF13C (TNF receptor superfamily member 13C)
- TNFSF12 (TNF superfamily member 12)
- TNFSF13 (TNF superfamily member 13)
- TNFSF13B (TNF superfamily member 13b)
- TP53BP1 (tumor protein p53 binding protein 1)
- VAV3 (vav guanine nucleotide exchange factor 3)
- XBP1 (X-box binding protein 1)

Identifier: GO:0050871
Synonyms: positive regulation of B lymphocyte activation; positive regulation of B-cell activation; positive regulation of B-lymphocyte activation; up regulation of B cell activation; up-regulation of B cell activation; upregulation of B cell activation
Parent terms: is a regulation of B cell activation; is a positive regulation of lymphocyte activation
Regulates: positively regulates B cell activation
Child terms with annotated genes: positive regulation of B cell proliferation (19); B cell costimulation (2); positive regulation of B cell differentiation (10); positive regulation of isotype switching (15)
